Organism: Rattus norvegicus
Source: Rat Genome Database disease ontology annotations
Evidence codes: ISO sequence orthology

Genes annotated directly (1):
- Atl1 (atlastin GTPase 1): ISO from ClinVar PMID:32989326

Disease: Lingual Thyroids
A condition characterized by the presence of rudimentary THYROID tissue at the base of the TONGUE. It is due to failed embryonic development and migration of thyroid tissue to its normal location. The lingual thyroid usually cannot maintain adequate hormone production thereby resulting in HYPOTHYROIDISM.
Identifier: DOID:9000704
Synonyms: lingual thyroid
Parent terms: is a thyroid malformation
